# ZNF850 (zinc finger protein 850)

Organism: Homo sapiens
Source: ChEA3 tissue library, pancreas
Content: genes co-expressed with the factor in samples of this tissue

Co-expressed genes (300):
NOL9, ZNF713, ZNF665, SLC60A2, ZNF347, ZNF8, UNC13C, IRGQ, ZNF829, ZNF765, ZNF101, COLEC12, LRRC57, ZNF587, ZNF124, ZNF544, ZNF431, CCDC150, ZNF814, ZNF793, XPNPEP3, ZNF383, DFFB, TTN, ZNF121,
FAM227A, ZNF714, HINFP, ST3GAL2, ZBTB8A, ZNF611, ODF2L, ZNF891, ZFP42, LRIG2, ZNF527, CEP89, ZNF283, TAF8, DRAXIN, TSPAN10, ZNF70, SLC51A, MPV17L, ZBTB8B, RILPL1, MRPS17P1, FCAR, ZNF440, TMEM120B,
C2orf92, SFXN2, ZNF556, PCBD2, TMEM266, TIAM2, MMS22L, ZNF26, FAAP24, PCDHGA8, ZNF605, NANOG, ZNF724, TSEN2, SYT2, AFG2A, UBXN2A, ZNF557, SMYD4, TTC6, S100PBP, MORN3, SPATA33, MAPKAPK5, ZNF813,
PDE6A, CATSPERG, C5AR2, CEACAM22P, ZNF674, CLN3, ZNF195, XRCC2, ZNF169, CFAP74, ZNF490, TCF23, RAD51D, METTL2B, IGHVII-30-43, AC156455.2, AP4S1, MYCBPAP, CFAP97D1, AC073065.3, SLC26A8, AGO3, OR7D2, PSPN, ADGRD2,
SLC52A1, AF111168.1, ATP1A4, KNOP1, SCAND2P, RPP14, CYP1A2, FBXO22, ABHD1, XKR9, GABPB2, TMEM116, HERC2P5, ZNF528, USHBP1, RP11-229P13.2, GSG1, ZNF273, HERC2P8, EFCAB11, ZNF7, CRX, SCAI, OPHN1, GK5,
CHFR, HYKK, FBXW12, ZNF788P, TRIM73, KCTD19, DNAAF1, SAG, CTC-281F24.3, ZNF154, TNFRSF9, RNFT2, NEK5, ZNF382, SRGAP1, NUBPL, SLC35E3, RP11-111M22.2, OGG1, ZNF587B, TSLIG3C, ZBTB3, DHODH, BLOC1S6, OTUD7B,
BCAS4, THOC5, CHST12, NOPCHAP1, LINC02210, CATSPER2, ESYT3, CCDC141, IZUMO2, MTRNR2L1, ZNF225, TRPV3, CA5A, ZNF234, CTD-2521M24.4, ATP9B, RNF115, TBC1D8B, SFT2D2, MEIOC, RPAP2, CEP43, CENATAC, SPN, AC017081.1,
AC017081.3, ZNF500, YWHAQP5, GPR157, GPR82, KIAA1328, ORC4, TYW5, RP11-44D5.1, SFXN5, ZNF506, ATP6V0A2, PABIR3, RPS6KA5, ZNF716, SEPTIN7P2, KCNG4, C4orf36, SLC35A3, ZC3H8, MDM4, TFDP2, IL12RB1, SPTLC3, CSMD3,
MORC4, WDR73, KPNA5, ZNF37BP, DZANK1, ACSF3, ADAMTSL3, LA16C-431H6.6, SKA1, PMS2CL, NPFFR1, RP3-449O17.1, ASTN2, GHR, PAAF1, MTRNR2L11, ZNF233, AMD1P4, POU5F2, KCNK6, TMEM52B, ZC3H12D, SANBR, NMNAT1, TMEM212,
KIF6, IDO2, TRIM59, NIBAN3, H3C6, TMEM45A, RBM28, CCDC122, MIPOL1, IFT81, TCEANC2, FBXL18, ASB3, DNASE1, TPM3P9, SULT1B1, GTF2IP7, PCDHA9, RP11-252A24.2, PDZD7, CYP4F8, CCL16, FAM228B, ZNF791, ZNF529,
ZNF321P, AC110926.4, RP11-644F5.10, HAMP, C3orf62, SCLY, ZNF789, CASP16P, AGMAT, ADIPOQ, PCNX4, INPP5B, OPA3, BORCS8, SENP5, STAG3L2, FAM221A, ZNF621, METTL8, ZBTB37, SLC36A2, ABCC6, HERC2P9, ITSN1, PPP5D1P,
ZNF761, CRYBB2P1, ZNF419, INTU, PLEKHH2, CICP27, ASB18, ZNF445, TIMM23B, MYLK3, CNKSR3, CCDC169, BTNL9, ARHGAP28, CHD7, NCBP3, GTF2IRD2, LASP1NB, RP11-551L14.4, ABCB9, ZNF785, RBM22P2, ZNF426, GTF2H2, CHRNA7
